# GATOR1 complex

Organism: Danio rerio
Source: Gene Ontology annotations
Aspect: cellular component
Evidence codes: IBA biological aspect of ancestor; IEA electronic annotation

A GTPase-activating protein (GAP) complex that regulates TORC1 signaling by interacting with the Rag GTPase. In human, the GATOR1 complex consists of DEPDC5, NPRL2, and NPRL3. In S. cerevisiae, this complex is referred to as SEACIT and contains the Iml1p, Npr2p, and Npr3p proteins.

Genes annotated directly (2):
- depdc5 (DEP domain containing 5, GATOR1 subcomplex subunit): part of, IBA
- nprl3 (NPR3-like, GATOR1 complex subunit): part of, IEA

Identifier: GO:1990130
Synonyms: IML1 complex; SEACIT complex
Parent terms: is a protein-containing complex; part of Seh1-associated complex
